Organism: Saccharomyces cerevisiae
Source: YeastEnrichr library PPI Hubs BioGRID 2018
Set type: interaction partners of the named gene

Genes (97):
ARB1, ASC1, BFR1, BRE5, BUD27, CBF5, CDC33, CPR6, CRM1, DHH1, DPB2, ECM29, ENP1, FUN12, GBP2, GIS2, HCA4, HEK2, HHF1, HRB1, HRR25, HSP82, HTA2, HTB1, HYP2,
IMD3, IMD4, KRE33, KRI1, KRR1, LAS1, LTV1, LYS2, MFT1, MOT1, MRD1, NAB2, NOB1, NOC4, NOP14, NOP58, NOP6, ORC1, OTU1, PAT1, POR1, PRP43, PUF2, PUF3, PWP2,
RAI1, RCL1, REB1, RIO2, RLI1, RLP7, RPB3, RPF2, RPG1, RPL16A, RPL18A, RPT6, RRP12, RRP5, RRP9, RVB2, SAC6, SBP1, SCD6, SCP160, SKI3, SLF1, SLX9, SPB4, SRO9,
SSA1, SSB2, SSZ1, SUP45, SWH1, TIF4631, TIF5, TMA108, TMA20, TMA46, TOM1, TSR1, UBC, UBP3, UTP10, UTP22, UTP9, VAM6, VID24, VID30, YGR054W, ZUO1

Gene list: RPS4A
